# synaptic assembly at neuromuscular junction

Organism: Drosophila melanogaster
Source: Gene Ontology annotations
Aspect: biological process
Evidence codes: IBA biological aspect of ancestor; IEA electronic annotation; IGI genetic interaction; IMP mutant phenotype

The assembly of a synapse at a neuromuscular junction.

Genes annotated directly (39):
- Efhc1.1 (EF-hand domain containing 1.1): involved in, IMP PMID:21835885; IBA
- wit (wishful thinking): involved in, IGI with Nrx-1 PMID:27838296; IGI with Nlg1 PMID:27838296
- Liprin-beta (Liprin-beta): involved in, IMP PMID:21084592
- Ten-m (Tenascin major): involved in, IMP PMID:22426000; IEA
- Pdk1 (Phosphoinositide-dependent kinase 1): involved in, IMP PMID:21930778
- Nrx-1 (Neurexin 1): involved in, IMP PMID:23136438; IMP PMID:27838296
- wg (wingless): involved in, IMP PMID:23844193; IMP PMID:24553932
- repo (reversed polarity): involved in, IMP PMID:24553932
- stai (stathmin): involved in, IMP PMID:22016536
- BOD1 (Biorientation Defective 1): involved in, IMP PMID:27166630
- Lrp4 (LDL receptor related protein 4): involved in, IMP PMID:38738619
- par-1 (par-1): involved in, IMP PMID:17224403
- Syn (Synapsin): involved in, IMP PMID:25100589
- kay (kayak): involved in, IGI with Jra PMID:18832361
- Imp (IGF-II mRNA-binding protein): involved in, IMP PMID:18282112
- Prosap (prosap): involved in, IMP PMID:27225771
- Elp3 (Elongator complex protein 3): involved in, IMP PMID:20626565
- sesB (stress-sensitive B): involved in, IMP PMID:15281071
- Atg1 (Autophagy-related 1): involved in, IMP PMID:19144852
- Exo70 (Exocyst 70): involved in, IMP PMID:30209205
- Srpk79D (Serine-arginine protein kinase at 79D): involved in, IMP PMID:38738619
- Ten-a (Tenascin accessory): involved in, IMP PMID:22426000; IEA
- cpx (complexin): involved in, IMP PMID:17873870
- sgg (shaggy): involved in, IMP PMID:15269269
- Jra (Jun-related antigen): involved in, IGI with kay PMID:18832361
- LIMK1 (LIM domain kinase 1): involved in, IMP PMID:16529736
- Nlg1 (Neuroligin 1): involved in, IMP PMID:22864612; IMP PMID:27838296
- Atpalpha (Na pump alpha subunit): involved in, IMP PMID:15281071
- atl (atlastin): involved in, IMP PMID:19341724
- S6k (Ribosomal protein S6 kinase): involved in, IMP PMID:21930778
- ben (bendless): involved in, IMP PMID:18716220
- Efhc1.2 (EF-hand domain containing 1.2): involved in, IBA
- Nlg2 (Neuroligin 2): involved in, IMP PMID:23136438
- dlg1 (discs large 1): involved in, IMP PMID:17224403
- spin (spinster): involved in, IMP PMID:12408844
- Liprin-alpha (Liprin-alpha): involved in, IMP PMID:21084592
- caz (cabeza): involved in, IMP PMID:24497576
- Lar (Leukocyte-antigen-related-like): involved in, IMP PMID:19889974; IMP PMID:23844193
- jeb (jelly belly): involved in, IMP PMID:22949158

Identifier: GO:0051124
Parent terms: is a synapse assembly; is a neuromuscular junction development; is a developmental growth
